Hypertriglyceridemic Waist
Homo sapiens, DisGeNET, all sources

UMLS: C3658248
Class: Sign or Symptom

Score below 0.1, mostly text-mined (11):
APOB, C3, CPT1A, CRP, FABP4, LPA, SHBG, HNF1A, ADIPOQ, ABCG1, DIANPH
